BL746 (SPAG9)
Homo sapiens, Harmonizome dataset NURSA Protein Complexes

Set type: protein complex
Association: protein-protein complex associations by identification of protein in complex recovered using IP-MS
Measurement: protein complex by immuno-precipitation followed by mass spectrometry

Genes (40):
- ACTG2 (actin gamma 2, smooth muscle)
- ARHGEF3 (Rho guanine nucleotide exchange factor 3)
- CASP6 (caspase 6)
- DAB2IP (DAB2 interacting protein)
- DARS1 (aspartyl-tRNA synthetase 1)
- EEF1A1 (eukaryotic translation elongation factor 1 alpha 1)
- EEF1A2 (eukaryotic translation elongation factor 1 alpha 2)
- ELOB (elongin B)
- EPS15 (epidermal growth factor receptor pathway substrate 15)
- HNRNPU (heterogeneous nuclear ribonucleoprotein U)
- HSPA1B (heat shock protein family A (Hsp70) member 1B)
- HSPA1L (heat shock protein family A (Hsp70) member 1 like)
- HSPA2 (heat shock protein family A (Hsp70) member 2)
- HSPA5 (heat shock protein family A (Hsp70) member 5)
- HSPA6 (heat shock protein family A (Hsp70) member 6)
- HSPA8 (heat shock protein family A (Hsp70) member 8)
- IARS1 (isoleucyl-tRNA synthetase 1)
- LMNA (lamin A/C)
- LTB4R2 (leukotriene B4 receptor 2)
- LYZ (lysozyme)
- MAPK8IP3 (mitogen-activated protein kinase 8 interacting protein 3)
- MICB (MHC class I polypeptide-related sequence B)
- NCOR1 (nuclear receptor corepressor 1)
- NOPCHAP1 (NOP protein chaperone 1)
- PARL (presenilin associated rhomboid like)
- PKD1L3 (polycystin 1 like 3, transient receptor potential channel interacting)
- PLEKHF2 (pleckstrin homology and FYVE domain containing 2)
- PRDX1 (peroxiredoxin 1)
- ROBO1 (roundabout guidance receptor 1)
- SPAG9 (sperm associated antigen 9)
- SSX2IP (SSX family member 2 interacting protein)
- STYXL2 (serine/threonine/tyrosine interacting like 2)
- TRIM21 (tripartite motif containing 21)
- TUBA1C (tubulin alpha 1c)
- TUBA3E (tubulin alpha 3e)
- TUBB (tubulin beta class I)
- TUBB2A (tubulin beta 2A class IIa)
- TUBB4B (tubulin beta 4B class IVb)
- TUBB6 (tubulin beta 6 class V)
- ZNF679 (zinc finger protein 679)
